Gene set: ARNTL2
Species: Homo sapiens
Database: Enrichr library BioPlex 2017
Set type: proteins that physically interact with the named protein or belong to its complex
Resource: http://bioplex.hms.harvard.edu/

Genes (18):
BMAL1, CIPC, CLOCK, CLPP, DHTKD1, FREM2, HAUS1, HAUS4, IKBKG, MDM2, METTL3, MSRA, NPAS2, NSMCE4A, OLFM1, PER1, SSRP1, ZBED8
